Neural
Mus musculus, miEAA, TransmiR Tissues precursor

microRNAs (865):
mmu-let-7a-2, mmu-let-7b, mmu-let-7c-1, mmu-let-7c-2, mmu-let-7e, mmu-let-7f-2, mmu-let-7g, mmu-let-7i, mmu-mir-100, mmu-mir-101a, mmu-mir-101b, mmu-mir-101c, mmu-mir-103-1, mmu-mir-103-2, mmu-mir-106b, mmu-mir-107, mmu-mir-1190, mmu-mir-1191b, mmu-mir-1192, mmu-mir-1193, mmu-mir-1197, mmu-mir-1199, mmu-mir-12178, mmu-mir-12179, mmu-mir-12180,
mmu-mir-12181, mmu-mir-12182, mmu-mir-12184, mmu-mir-12185, mmu-mir-12186, mmu-mir-12187, mmu-mir-12188, mmu-mir-12191, mmu-mir-12192, mmu-mir-12193, mmu-mir-12194, mmu-mir-12195, mmu-mir-12196, mmu-mir-12197, mmu-mir-12200, mmu-mir-12201, mmu-mir-12202, mmu-mir-12203, mmu-mir-12204, mmu-mir-12205, mmu-mir-1224, mmu-mir-1231, mmu-mir-124-1, mmu-mir-124-2, mmu-mir-124-3,
mmu-mir-1249, mmu-mir-124b, mmu-mir-1258, mmu-mir-125a, mmu-mir-125b-1, mmu-mir-125b-2, mmu-mir-126a, mmu-mir-126b, mmu-mir-1271, mmu-mir-128-1, mmu-mir-128-2, mmu-mir-129-1, mmu-mir-129-2, mmu-mir-1291, mmu-mir-129b, mmu-mir-1306, mmu-mir-130a, mmu-mir-130b, mmu-mir-130c, mmu-mir-132, mmu-mir-133b, mmu-mir-136, mmu-mir-137, mmu-mir-138-1, mmu-mir-139,
mmu-mir-140, mmu-mir-142b, mmu-mir-143, mmu-mir-145a, mmu-mir-146b, mmu-mir-147, mmu-mir-148a, mmu-mir-148b, mmu-mir-149, mmu-mir-151, mmu-mir-153, mmu-mir-15a, mmu-mir-15b, mmu-mir-16-1, mmu-mir-16-2, mmu-mir-1668, mmu-mir-17, mmu-mir-181a-1, mmu-mir-181b-1, mmu-mir-182, mmu-mir-183, mmu-mir-1839, mmu-mir-1843a, mmu-mir-1843b, mmu-mir-185,
mmu-mir-186, mmu-mir-187, mmu-mir-188, mmu-mir-1892, mmu-mir-1893, mmu-mir-1894, mmu-mir-1895, mmu-mir-1897, mmu-mir-1898, mmu-mir-18a, mmu-mir-1900, mmu-mir-1901, mmu-mir-1902, mmu-mir-1903, mmu-mir-1904, mmu-mir-1905, mmu-mir-1906-1, mmu-mir-1907, mmu-mir-190b, mmu-mir-191, mmu-mir-192, mmu-mir-1927, mmu-mir-1928, mmu-mir-1929, mmu-mir-1930,
mmu-mir-1931, mmu-mir-1932, mmu-mir-1933, mmu-mir-1934, mmu-mir-1936, mmu-mir-1938, mmu-mir-193a, mmu-mir-193b, mmu-mir-194-2, mmu-mir-1942, mmu-mir-1943, mmu-mir-1945, mmu-mir-1946b, mmu-mir-1947, mmu-mir-1948, mmu-mir-1949, mmu-mir-1950, mmu-mir-1951, mmu-mir-1953, mmu-mir-1954, mmu-mir-1955, mmu-mir-1956, mmu-mir-1958, mmu-mir-195a, mmu-mir-1960,
mmu-mir-1962, mmu-mir-1963, mmu-mir-1964, mmu-mir-1966, mmu-mir-1967, mmu-mir-1968, mmu-mir-1970b, mmu-mir-1970c, mmu-mir-1981, mmu-mir-1982, mmu-mir-1983, mmu-mir-199a-2, mmu-mir-199b, mmu-mir-19a, mmu-mir-19b-1, mmu-mir-1b, mmu-mir-200a, mmu-mir-200b, mmu-mir-204, mmu-mir-206, mmu-mir-207, mmu-mir-20a, mmu-mir-210, mmu-mir-211, mmu-mir-212,
mmu-mir-2139, mmu-mir-214, mmu-mir-218-1, mmu-mir-218-2, mmu-mir-219a-1, mmu-mir-219a-2, mmu-mir-219b, mmu-mir-219c, mmu-mir-21a, mmu-mir-21b, mmu-mir-21c, mmu-mir-22, mmu-mir-223, mmu-mir-23a, mmu-mir-23b, mmu-mir-24-1, mmu-mir-24-2, mmu-mir-25, mmu-mir-26a-1, mmu-mir-26a-2, mmu-mir-26b, mmu-mir-27a, mmu-mir-27b, mmu-mir-2861, mmu-mir-28a,
mmu-mir-28c, mmu-mir-290b, mmu-mir-292b, mmu-mir-297a-2, mmu-mir-297a-3, mmu-mir-297a-4, mmu-mir-297b, mmu-mir-297c, mmu-mir-299a, mmu-mir-299b, mmu-mir-29b-2, mmu-mir-29c, mmu-mir-300, mmu-mir-301a, mmu-mir-301b, mmu-mir-3057, mmu-mir-3058, mmu-mir-3060, mmu-mir-3061, mmu-mir-3062, mmu-mir-3064, mmu-mir-3065, mmu-mir-3066, mmu-mir-3067, mmu-mir-3068,
mmu-mir-3069, mmu-mir-3071, mmu-mir-3073a, mmu-mir-3073b, mmu-mir-3074-1, mmu-mir-3074-2, mmu-mir-3075, mmu-mir-3076, mmu-mir-3077, mmu-mir-3078, mmu-mir-3079, mmu-mir-3081, mmu-mir-3082, mmu-mir-3083, mmu-mir-3083b, mmu-mir-3084-1, mmu-mir-3084-2, mmu-mir-3086, mmu-mir-3087, mmu-mir-3088, mmu-mir-3089, mmu-mir-3091, mmu-mir-3092, mmu-mir-3093, mmu-mir-3094,
mmu-mir-3095, mmu-mir-3097, mmu-mir-3098, mmu-mir-3099, mmu-mir-30c-1, mmu-mir-30c-2, mmu-mir-30d, mmu-mir-30e, mmu-mir-3101, mmu-mir-3102, mmu-mir-3103, mmu-mir-3104, mmu-mir-3106, mmu-mir-3108, mmu-mir-3109, mmu-mir-3112, mmu-mir-3113, mmu-mir-3154, mmu-mir-32, mmu-mir-320, mmu-mir-322, mmu-mir-323, mmu-mir-324, mmu-mir-325, mmu-mir-326,
mmu-mir-328, mmu-mir-329, mmu-mir-33, mmu-mir-330, mmu-mir-331, mmu-mir-335, mmu-mir-338, mmu-mir-339, mmu-mir-340, mmu-mir-342, mmu-mir-343, mmu-mir-344-1, mmu-mir-344-2, mmu-mir-344c, mmu-mir-344d-3, mmu-mir-344f, mmu-mir-344g, mmu-mir-344i, mmu-mir-345, mmu-mir-346, mmu-mir-3473b, mmu-mir-3473c, mmu-mir-3473d, mmu-mir-3473e, mmu-mir-3473f,
mmu-mir-3473g, mmu-mir-3474, mmu-mir-34b, mmu-mir-34c, mmu-mir-350, mmu-mir-351, mmu-mir-3535, mmu-mir-3569, mmu-mir-3572, mmu-mir-3618, mmu-mir-362, mmu-mir-3620, mmu-mir-375, mmu-mir-376a, mmu-mir-376b, mmu-mir-376c, mmu-mir-378a, mmu-mir-379, mmu-mir-380, mmu-mir-383, mmu-mir-3960, mmu-mir-3968, mmu-mir-3969, mmu-mir-3971, mmu-mir-411,
mmu-mir-423, mmu-mir-425, mmu-mir-429, mmu-mir-432, mmu-mir-434, mmu-mir-449a, mmu-mir-449b, mmu-mir-449c, mmu-mir-455, mmu-mir-466a, mmu-mir-466b-1, mmu-mir-466b-2, mmu-mir-466b-3, mmu-mir-466b-4, mmu-mir-466b-5, mmu-mir-466b-6, mmu-mir-466b-7, mmu-mir-466b-8, mmu-mir-466c-1, mmu-mir-466c-2, mmu-mir-466c-3, mmu-mir-466d, mmu-mir-466e, mmu-mir-466f-1, mmu-mir-466f-2,
mmu-mir-466f-3, mmu-mir-466f-4, mmu-mir-466g, mmu-mir-466h, mmu-mir-466i, mmu-mir-466j, mmu-mir-466l, mmu-mir-466m, mmu-mir-466n, mmu-mir-466o, mmu-mir-466p, mmu-mir-466q, mmu-mir-467a-1, mmu-mir-467a-10, mmu-mir-467a-2, mmu-mir-467a-3, mmu-mir-467a-4, mmu-mir-467a-5, mmu-mir-467a-6, mmu-mir-467a-7, mmu-mir-467a-8, mmu-mir-467a-9, mmu-mir-467b, mmu-mir-467c, mmu-mir-467d,
mmu-mir-467e, mmu-mir-483, mmu-mir-484, mmu-mir-486a, mmu-mir-486b, mmu-mir-488, mmu-mir-490, mmu-mir-491, mmu-mir-494, mmu-mir-495, mmu-mir-497a, mmu-mir-497b, mmu-mir-499, mmu-mir-500, mmu-mir-501, mmu-mir-503, mmu-mir-504, mmu-mir-5046, mmu-mir-505, mmu-mir-5100, mmu-mir-5101, mmu-mir-5103, mmu-mir-5104b, mmu-mir-5106, mmu-mir-5107,
mmu-mir-511, mmu-mir-5112, mmu-mir-5113, mmu-mir-5114, mmu-mir-5116, mmu-mir-5120, mmu-mir-5121, mmu-mir-5122, mmu-mir-5123, mmu-mir-5124a, mmu-mir-5125, mmu-mir-5126, mmu-mir-5128, mmu-mir-5129, mmu-mir-5130, mmu-mir-5131, mmu-mir-5132, mmu-mir-5133, mmu-mir-5134, mmu-mir-5135, mmu-mir-5136, mmu-mir-532, mmu-mir-543, mmu-mir-546, mmu-mir-551b,
mmu-mir-5615-1, mmu-mir-5616, mmu-mir-5617, mmu-mir-5618, mmu-mir-5619, mmu-mir-5620, mmu-mir-5621, mmu-mir-5622, mmu-mir-5623, mmu-mir-5624, mmu-mir-5625, mmu-mir-5626, mmu-mir-5627, mmu-mir-5709, mmu-mir-5710, mmu-mir-574, mmu-mir-582, mmu-mir-592, mmu-mir-598, mmu-mir-615, mmu-mir-6236, mmu-mir-6335, mmu-mir-6336, mmu-mir-6339, mmu-mir-6345,
mmu-mir-6347, mmu-mir-6351, mmu-mir-6352, mmu-mir-6353, mmu-mir-6366, mmu-mir-6367, mmu-mir-6369, mmu-mir-6371, mmu-mir-6372, mmu-mir-6374, mmu-mir-6376, mmu-mir-6380, mmu-mir-6384, mmu-mir-6385, mmu-mir-6387, mmu-mir-6391, mmu-mir-6392, mmu-mir-6394, mmu-mir-6397, mmu-mir-6398, mmu-mir-6399, mmu-mir-6402, mmu-mir-6403, mmu-mir-6405, mmu-mir-6407,
mmu-mir-6409, mmu-mir-6414, mmu-mir-6416, mmu-mir-6418, mmu-mir-6516, mmu-mir-652, mmu-mir-6537, mmu-mir-6538, mmu-mir-6539, mmu-mir-654, mmu-mir-6540, mmu-mir-6541, mmu-mir-6546, mmu-mir-664, mmu-mir-666, mmu-mir-667, mmu-mir-669a-1, mmu-mir-669a-10, mmu-mir-669a-11, mmu-mir-669a-12, mmu-mir-669a-2, mmu-mir-669a-3, mmu-mir-669a-4, mmu-mir-669a-5, mmu-mir-669a-6,
mmu-mir-669a-7, mmu-mir-669a-8, mmu-mir-669a-9, mmu-mir-669b, mmu-mir-669c, mmu-mir-669d, mmu-mir-669d-2, mmu-mir-669e, mmu-mir-669f, mmu-mir-669g, mmu-mir-669h, mmu-mir-669i, mmu-mir-669j, mmu-mir-669k, mmu-mir-669l, mmu-mir-669m-1, mmu-mir-669m-2, mmu-mir-669o, mmu-mir-669p-1, mmu-mir-669p-2, mmu-mir-670, mmu-mir-671, mmu-mir-672, mmu-mir-674, mmu-mir-675,
mmu-mir-6769b, mmu-mir-677, mmu-mir-678, mmu-mir-679, mmu-mir-681, mmu-mir-686, mmu-mir-687, mmu-mir-688, mmu-mir-6896, mmu-mir-6897, mmu-mir-6898, mmu-mir-6899, mmu-mir-690, mmu-mir-6900, mmu-mir-6901, mmu-mir-6902, mmu-mir-6903, mmu-mir-6904, mmu-mir-6905, mmu-mir-6906, mmu-mir-6907, mmu-mir-6908, mmu-mir-6909, mmu-mir-691, mmu-mir-6910,
mmu-mir-6911, mmu-mir-6912, mmu-mir-6913, mmu-mir-6914, mmu-mir-6915, mmu-mir-6916, mmu-mir-6917, mmu-mir-6918, mmu-mir-6919, mmu-mir-692-1, mmu-mir-692-2, mmu-mir-6920, mmu-mir-6921, mmu-mir-6922, mmu-mir-6923, mmu-mir-6925, mmu-mir-6926, mmu-mir-6927, mmu-mir-6928, mmu-mir-6929, mmu-mir-693, mmu-mir-6930, mmu-mir-6931, mmu-mir-6932, mmu-mir-6933,
mmu-mir-6934, mmu-mir-6935, mmu-mir-6936, mmu-mir-6937, mmu-mir-6938, mmu-mir-6939, mmu-mir-694, mmu-mir-6940, mmu-mir-6941, mmu-mir-6942, mmu-mir-6943, mmu-mir-6944, mmu-mir-6945, mmu-mir-6946, mmu-mir-6947, mmu-mir-6948, mmu-mir-695, mmu-mir-6950, mmu-mir-6951, mmu-mir-6952, mmu-mir-6953, mmu-mir-6954, mmu-mir-6955, mmu-mir-6956, mmu-mir-6957,
mmu-mir-6958, mmu-mir-6959, mmu-mir-6960, mmu-mir-6961, mmu-mir-6962, mmu-mir-6963, mmu-mir-6964, mmu-mir-6965, mmu-mir-6966, mmu-mir-6967-1, mmu-mir-6967-2, mmu-mir-6968, mmu-mir-6969, mmu-mir-697, mmu-mir-6970, mmu-mir-6971, mmu-mir-6973a, mmu-mir-6973b, mmu-mir-6974, mmu-mir-6975, mmu-mir-6976, mmu-mir-6977, mmu-mir-6978, mmu-mir-6979, mmu-mir-698,
mmu-mir-6980, mmu-mir-6981, mmu-mir-6982, mmu-mir-6984, mmu-mir-6985, mmu-mir-6986, mmu-mir-6987, mmu-mir-6988, mmu-mir-6989, mmu-mir-6990, mmu-mir-6991, mmu-mir-6992, mmu-mir-6993, mmu-mir-6994, mmu-mir-6995, mmu-mir-6996, mmu-mir-6997, mmu-mir-6998, mmu-mir-6999, mmu-mir-700, mmu-mir-7000, mmu-mir-7001, mmu-mir-7002, mmu-mir-7003, mmu-mir-7004,
mmu-mir-7005, mmu-mir-7006, mmu-mir-7007, mmu-mir-7008, mmu-mir-7009, mmu-mir-701, mmu-mir-7011, mmu-mir-7012, mmu-mir-7013, mmu-mir-7015, mmu-mir-7016, mmu-mir-7017, mmu-mir-7018, mmu-mir-7019, mmu-mir-702, mmu-mir-7020, mmu-mir-7021, mmu-mir-7022, mmu-mir-7023, mmu-mir-7024, mmu-mir-7025, mmu-mir-7026, mmu-mir-7027, mmu-mir-7028, mmu-mir-7029,
mmu-mir-7030, mmu-mir-7031, mmu-mir-7032, mmu-mir-7033, mmu-mir-7034, mmu-mir-7035, mmu-mir-7036a, mmu-mir-7036b, mmu-mir-7037, mmu-mir-7038, mmu-mir-7039, mmu-mir-704, mmu-mir-7040, mmu-mir-7041, mmu-mir-7042, mmu-mir-7043, mmu-mir-7044, mmu-mir-7045, mmu-mir-7046, mmu-mir-7047, mmu-mir-7048, mmu-mir-7049, mmu-mir-705, mmu-mir-7051, mmu-mir-7052,
mmu-mir-7053, mmu-mir-7054, mmu-mir-7055, mmu-mir-7056, mmu-mir-7057, mmu-mir-7059, mmu-mir-706, mmu-mir-7060, mmu-mir-7061, mmu-mir-7062, mmu-mir-7063, mmu-mir-7064, mmu-mir-7065, mmu-mir-7066, mmu-mir-7067, mmu-mir-7068, mmu-mir-7069, mmu-mir-707, mmu-mir-7070, mmu-mir-7071, mmu-mir-7072, mmu-mir-7073, mmu-mir-7074, mmu-mir-7075, mmu-mir-7076,
mmu-mir-7077, mmu-mir-7078, mmu-mir-7079, mmu-mir-708, mmu-mir-7080, mmu-mir-7081, mmu-mir-7082, mmu-mir-7083, mmu-mir-7084, mmu-mir-7085, mmu-mir-7087, mmu-mir-7088, mmu-mir-7089, mmu-mir-709, mmu-mir-7090, mmu-mir-7091, mmu-mir-7092, mmu-mir-711, mmu-mir-7115, mmu-mir-7116, mmu-mir-7117, mmu-mir-7118, mmu-mir-7119, mmu-mir-713, mmu-mir-717,
mmu-mir-718, mmu-mir-719, mmu-mir-721, mmu-mir-7212, mmu-mir-7214, mmu-mir-7215, mmu-mir-7219, mmu-mir-7220, mmu-mir-7223, mmu-mir-7224, mmu-mir-7225, mmu-mir-7226, mmu-mir-7227, mmu-mir-7229, mmu-mir-7231, mmu-mir-7233, mmu-mir-7235, mmu-mir-7236, mmu-mir-7237, mmu-mir-7240, mmu-mir-7243, mmu-mir-744, mmu-mir-7578, mmu-mir-758, mmu-mir-759,
mmu-mir-760, mmu-mir-761, mmu-mir-762, mmu-mir-763, mmu-mir-7647, mmu-mir-7648, mmu-mir-7650, mmu-mir-7651, mmu-mir-7652, mmu-mir-7653, mmu-mir-7654, mmu-mir-7655, mmu-mir-7656, mmu-mir-7657, mmu-mir-7658, mmu-mir-7659, mmu-mir-7660, mmu-mir-7661, mmu-mir-7662, mmu-mir-7663, mmu-mir-7664, mmu-mir-7665, mmu-mir-7666, mmu-mir-7667, mmu-mir-7668,
mmu-mir-7669, mmu-mir-7670, mmu-mir-7671, mmu-mir-7672, mmu-mir-7674, mmu-mir-7675, mmu-mir-7676-2, mmu-mir-7677, mmu-mir-7681, mmu-mir-7682, mmu-mir-7685, mmu-mir-7687, mmu-mir-7688, mmu-mir-7689, mmu-mir-770, mmu-mir-7a-1, mmu-mir-804, mmu-mir-8090, mmu-mir-8092, mmu-mir-8093, mmu-mir-8094, mmu-mir-8095, mmu-mir-8096, mmu-mir-8097, mmu-mir-8098,
mmu-mir-8099-1, mmu-mir-8100, mmu-mir-8101, mmu-mir-8102, mmu-mir-8103, mmu-mir-8104, mmu-mir-8105, mmu-mir-8106, mmu-mir-8107, mmu-mir-8108, mmu-mir-8109, mmu-mir-8111, mmu-mir-8112, mmu-mir-8114, mmu-mir-8115, mmu-mir-8116, mmu-mir-8118, mmu-mir-8119, mmu-mir-8120, mmu-mir-872, mmu-mir-873a, mmu-mir-874, mmu-mir-876, mmu-mir-877, mmu-mir-879,
mmu-mir-9-1, mmu-mir-9-2, mmu-mir-9-3, mmu-mir-92a-1, mmu-mir-92b, mmu-mir-93, mmu-mir-935, mmu-mir-96, mmu-mir-9768, mmu-mir-9769, mmu-mir-98, mmu-mir-99a, mmu-mir-99b, mmu-mir-9b-2, mmu-mir-9b-3
